Organism: Mus musculus
Source: miEAA, miRWalk GO mature

microRNAs (11):
- mmu-let-7b-5p
- mmu-miR-124-3p
- mmu-miR-136-5p
- mmu-miR-181a-5p
- mmu-miR-19b-3p
- mmu-miR-223-3p
- mmu-miR-26a-5p
- mmu-miR-34b-5p
- mmu-miR-362-5p
- mmu-miR-758-3p
- mmu-miR-9-5p

microRNA set: GO0008305 integrin complex
